Relations of Homo sapiens LRR1 in MSigDB transcription factor motif sets, through Pathway Commons

LRR1 has its expression controlled by ALX1; CDC5L; CEBPG; CUX1; FOXC1; FOXO4; GATA1; GTF2A1; GTF2A2; MECOM; NR3C1; TRAF4.